# nucleoside catabolic process

Organism: Gallus gallus
Source: Gene Ontology annotations
Aspect: biological process
Evidence codes: IEA electronic annotation

The chemical reactions and pathways resulting in the breakdown of any one of a family of organic molecules consisting of a purine or pyrimidine base covalently bonded to a sugar ribose (a ribonucleoside) or deoxyribose (a deoxyribonucleoside).

Genes annotated directly (2):
- UPP1 (uridine phosphorylase 1): involved in, IEA
- UPP2 (uridine phosphorylase 2): involved in, IEA

Further genes annotated to more specific terms (8):
- PNP (purine nucleoside phosphorylase)
- ADA (adenosine deaminase)
- UPB1 (beta-ureidopropionase 1)
- NUDT1 (nudix hydrolase 1)
- XDH (xanthine dehydrogenase)
- CECR1 (cat eye syndrome chromosome region, candidate 1)
- CDA (cytidine deaminase)
- ADAL (adenosine deaminase like)

Identifier: GO:0009164
Synonyms: nucleoside breakdown; nucleoside catabolism; nucleoside degradation
Parent terms: is a nucleoside metabolic process; is a nucleobase-containing small molecule catabolic process; is a glycosyl compound catabolic process
Child terms with annotated genes: purine nucleoside catabolic process (6); ribonucleoside catabolic process (7); 2'-deoxyribonucleoside catabolic process (3); pyrimidine nucleoside catabolic process (4)
